Gene set: Sod1
Species: Drosophila melanogaster
Database: FlyEnrichr library KEGG 2019
Set type: genes taking part in a curated pathway

Genes (24):
- Cat (Catalase)
- CG10194 (uncharacterized protein)
- CG10195 (uncharacterized protein)
- CG12268 (uncharacterized protein)
- CG1662 (uncharacterized protein)
- CG17544 (uncharacterized protein)
- CG17597 (uncharacterized protein)
- CG30427 (uncharacterized protein)
- CG34342 (uncharacterized protein)
- CG3961 (uncharacterized protein)
- CG4020 (uncharacterized protein)
- CG5906 (uncharacterized protein)
- CG7970 (uncharacterized protein)
- Daao1 (D-amino acid oxidase 1)
- Dhrs4 (Dehydrogenase/reductase 4)
- FarO (Fatty acyl-CoA reductase in oenocytes)
- Hacl (2-hydroxyacyl-CoA lyase)
- Hao (Hydroxyacid oxidase)
- Hmgcl (3-Hydroxymethyl-3-methylglutaryl-CoA lyase)
- Pex11c (Peroxin 11c)
- Prx5 (Peroxiredoxin 5)
- ry (rosy)
- ScpX (Sterol carrier protein X-related thiolase)
- Sodq (Sodesque)
